# alp-1

Organism: Caenorhabditis elegans
Source: WormEnrichr library PPI Hubs BioGRID 2018
Set type: interaction partners of the named gene

Genes (92):
abi-1, abl-1, afd-1, ajm-1, alp-1, ani-3, aptf-3, atn-1, brc-2, C04C11.1, C06E7.4, C09G1.4, C16C8.12, C16C8.5, C27H2.2, C39D10.7, ceh-54, cey-2, cfim-2, cids-2, clc-32, col-73, comt-3, D2005.3, dsh-1,
eef-1A.1, eif-3.D, eps-8, F08F8.9, F10A3.4, F14F9.4, F27C1.2, F41B4.1, F49E2.2, F52C6.2, F53B3.3, F53B3.6, F57G12.2, F59E12.9, flp-19, gars-1, gei-4, gei-8, gld-3, hpo-34, hrpf-1, hrpf-2, hsp-90, K01A2.10, klp-7,
lim-8, lin-15B, lst-1, magi-1, magu-4, mek-2, mel-11, mex-6, mig-5, mrpl-24, nos-3, par-3, pat-12, pxl-1, rad-54.L2, rnp-1, rpl-10a, rpl-32, rpl-8, rps-7, sas-5, sec-16A.1, sipa-1, snx-13, sqst-2,
sta-1, tdpt-1, tns-1, ule-5, unc-84, unc-87, W07B8.3, Y45F10B.13, yap-1, ZC247.1, zfp-3, ZK121.2, ZK1307.9, ztf-1, ztf-17, ztf-9, zyx-1
